CUX1 (cut like homeobox 1) (part 3 of 3)
Homo sapiens, TFLink, small- and large-scale evidence

Targets, continued:
YWHAZ, VPS52, CSNK1G3, CYBA, ZFP91-CNTF, MTSS2, NFKB2, CCDC159, CHRNE, BCDIN3D, ACTRT3, LAD1, ETNK1, TBX6, PAFAH1B2, HSPA4, KBTBD2, CNNM2, PDXP, PLA2G12A, SNAPC4, ZC3H15, RRP1, SPATA33, TXN2,
CHD8, ABCG1, AXIN2, RMDN1, EPRS1, LASP1, ZNF84, AHCTF1, RPN1, GNAI3, NPM2, PTGES2, TCP1, HACD3, SON, SMARCA5, HAP1, COX18, EXOC3L1, WDR35, MRTFA, RIMOC1, PAAF1, SBDS, TMED9,
NRF1, ITPKA, MLLT6, DEFB110, ZNF775, ST3GAL2, TESK2, C2orf72, TRAJ45, SIRAL1, SPTAN1, ERCC6L2, ARMH1, WDR55, WNK4, MROH8, DTWD1, SRP68, KMO, URM1, ADHFE1, TMEM245, KLF10, PYY, ZMAT5,
PELP1, SLC35E4, TAOK3, VPS35, ZNF557, AK1, GMFB, TGFB1, CGREF1, LRIG2, OPRL1, SNIP1, KMT2E, PTS, IGLV1-36, ARHGEF17, TAF4, TMEM242, SUN2, AP3M1, CARMIL3, CLTA, ALKBH2, RNF126, EIF4EBP3,
NUCKS1, NOL7, GPALPP1, DYNLT2, ARRDC4, PAIP2, MIPOL1, LIG4, DNAJC3, HCN2, ZNF821, AFDN, G3BP2, MRPL1, DENND5A, PRPSAP1, NUP214, THAP10, RNF13, PDHB, TBCE, SKIDA1, ZNF461, KLHL27, SLC12A6,
TPST2, ELMOD2, SNTA1, PRLR, HELB, EEF1E1-BLOC1S5, RPS6KA1, ISL2, MYOM3, MLNR, EDC4, IL4R, WDR31, DTX4, FKBP3, ZBTB34, PLTP, XKR9, MYSM1, BMS1, TDP1, H2BC14, C8orf44, ARF1, SSTR5,
LRWD1, ARL14, ADCY10, ARMC8, ATP5F1E, IL1R1, PM20D2, RNASE4, FMO1, METTL18, TARBP1, ATXN10, ATG14, C5orf15, AQP6, WDR25, CIPC, TIMM17A, RCOR1, MFAP3, IRX5, TBCEL, FXYD7, TUBB, SLC39A14,
IQGAP1, TDRD7, ZHX2, ATRAID, ATF7IP2, PHOSPHO2, CSNK1A1, GGA1, PLEKHA1, CDC5L, ADAM9, SULF2, NDUFAF6, TIPE1, PROSER1, POLR3C, PLIN5, GTPBP6, ADAMTS6, HMBS, MED22, BMP7, PIP4P1, SF3B6, TMA16,
MIS12, EIF4EBP1, HSP90AA1, MYO9B, POM121L2, ATP10D, ZNF580, ANO6, RBM48, LAPTM4A, CCND1, CIP2A, KBTBD7, UQCRQ, SPHK1, WDR62, GGN, HNRNPAB, DUSP12, TRIM56, HNRNPK, ARHGAP22, TRAPPC6B, DNAL4, FBXO48,
CHST14, FAM53B, ZNF627, SDE2, PPP2R5A, USE1, TUT1, ADGRF4, TSPAN15, ABLIM3, RGL2, TRIM33, MRPL16, ACOT8, CDC42EP4, TMED10, FXN, ENC1, SNX16, RAB30, RAG1, HHEX, HSPH1, PPP2R3C, EPB41L5,
ACAA2, PPM1L, CDK5RAP2, HOXA6, PNRC1, ADM2, CNOT11, CASZ1, ISYNA1, CA13, SYNE4, PIN1, ARHGEF37, FOXO1, SDCCAG8, TP53INP1, PSMD12, CEACAM19, UTP3, GCAT, IFT38, PPP4C, ING2, HOXC5, SERPINB9,
ADCK1, TRA2A, SND1, SMYD2, PPP1R13L, BAG6, PTK6, LDHA, ORMDL3, EVI2B, SLC26A2, GREB1, POU2AF1, POMK, EIF2B1, CDK5, TANGO6, ZNF629, ARHGAP21, CACNA1A, ANAPC7, CAND1, DEF8, MYO3A, C20orf203,
ZNF567, LIG1, PPP6R3, TRAJ31, NECAB3, NDUFB3, PTPRK, STX2, CEBPZ, KDM2A, TPD52L2, UBE2F-SCLY, ZNF581, TBC1D30, BCL11A, TRIB2, TFPT, GPR17, TIMELESS, MBTD1, SF3B5, PCCA, ARL6IP6, CIDEB, UBQLN4,
ZBTB7B, SNRPD2, SHF, BAG2, CHCHD10, BCAT2, UBE2A, ZDHHC13, MAP9, PTPN9, MMP11, PYGB, MYT1, SPATA17, CDK7, LZTR1, NCBP2AS2, SNX3, EEF1AKMT2, BATF, SETD1A, ENDOG, ANKRD10, ACAD9, PLK5,
FKBP4, MED20, RBBP4, ZBTB42, DZIP3, ALDH2, LEPROTL1, HOXD10, NDUFA11, ARPC5L, M6PR, DALRD3, LLGL1, TSLIG3B, RAB4A, PRR13, PDIA4, NDUFS5, CRYL1, ADGRG3, N4BP2L1, SIRT6, DTD2, KHNYN, SUDS3,
TRAJ47, DLAT, CDC73, UPK2, TTC21A, HOMER1, S1PR4, EIF3D, PPIB, GLS2, ZNF670-ZNF695, ARF5, TNKS2, BCCIP, CDC50A, NAIF1, WDR24, IRGQ, KLHDC7A, BHLHE40, GFM2, CEBPB, RGP1, LACTB2, RBM4B,
FTCD, H2AC4, EEF1A1, GCDH, EXOSC10, GSTT4, MYEF2, HACD2, MYLIP, CCDC85A, KRABD5, DDRGK1, PCBD2, SEMA3G, PSME1, TMTC2, ERBIN, KDM4A, CORO1C, KRABD1, GIN1, DIAPH3, NUP62, SCYL2, THOC6,
NIPSNAP1, F11, JMY, MRPS7, PIDD1, ZC3H11D, ZC3H4, EPM2AIP1, SLC4A11, EFCAB14, DNAJC27, SNRPB, WDR73, TMEM140, AGFG1, RTTN, GALNT2, LSG1, TGFBR2, RHCG, ZDHHC8, POLG, IGLV3-32, OGA, MYO1B,
REXO1, TBC1D12, DYNC2LI1, GSTP1, NHERF2, NDUFB10, PCDHB3, MTHFD1L, CLN8, TSHZ1, MC1R, FAAP24, ASIC1, ASH2L, RAB40B, APBA3, PKM, TRAPPC6A, C19orf44, RAMP1, POLR3F, PLA2G2F, TENT5B, RNF5, CFAP20,
MRS2, TRMO, RWDD3, CHMP4B, IGF2BP1, CTU2, VPS4A, DDX6, RERE, ZNF407, ZMYND19, SAPCD2, LY86, RSPRY1, RBBP8, EIF4G3, CSNK2B, POMP, CRTC1, RPP38, KREMEN2, SLC12A5, DST, TAOK1, MTR,
DIDO1, SPAST, PRPF39, AMBP, CHD4, ITSN2, AP1AR, TRIM7, MAX, SPIN1, PSMG3, CALM1, TNNI2, LENG1, USP24, RBP4, CILK1, RNF168, SLC25A28, NDUFA8, RAP1GDS1, CYB5A, ZNRF1, TMEM198, STARD10,
GPS2, TMCC2, ARMCX4, IMMP1L, COMMD2, PAF1, CCDC57, DUSP4, CHCHD4, OIP5, MTF2, VPS33A, FAM131A, F7, ELOF1, JMJD8, HAAO, PRR5, CCNE2, MAP1LC3B, TCF19, PIEZO1, TFF1, KIAA0586, PEDS1-UBE2V1,
POLR2K, IL32, C9orf50, SGO2, KCNH1, ENKUR, FAM76B, PDE11A, ORC2, ANKRD17, ATF7IP, SLC22A4, CFAP410, COX17, ABCA3, TUFM, NPPC, PAWR, PSAT1, IDH3G, APPBP2, NSMF, TTLL6, SEPSECS, FGA,
ZNF609, ATG101, PTPN6, CLASP1, KAT6A, FMNL2, CAVIN1, CYTH1, GALR2, ZNF507, KANK4, NKAIN4, CARF, PROSER3, SLC25A40, WBP1, ZNF593, LRRC56, ZDHHC4, CMIP, VRTN, BORCS7-ASMT, PLD2, C2orf42, NPDC1,
LYNX1-SLURP2, FASTKD2, RORC, TUBB2B, NME2, JMJD7, MSRB2, SPOPL, ULK3, CREM, RAP1GAP, PPIA, VAMP1, CCT4, MCU, SKIC2, RECQL4, TJP3, HSBP1, POLE, FAM227A, BNIP3, AKIRIN1, PCNP, SKIL,
MSANTD4, TYK2, SLC2A1, C10orf143, RPIA, PHLPP1, SLC4A8, CDC40, ZMPSTE24, OAT, FGG, CEP126, RAB3GAP2, SNTB2, SASS6, UBA2, CNST, DENND6A, FAM3B, NEDD4L, JPT1, SPG7, RIPK4, AMACR, RNASEK-C17orf49,
FZD1, CBR4, STON2, TCF4, STYXL1, TXNDC17, SOAT2, SLC16A6, DMTF1, DOLK, PFDN5, PITPNC1, TARBP2, OAZ2, ZNRF3, ZAR1L, ESYT3, EOGT, HECTD3, POMT2, KIN, ERMAP, MRGBP, RSAD1, RBCK1,
C2orf92, RIN3, NECTIN2, PEPD, CHMP2B, MZT1, SRGAP3, PIGZ, FOXRED2, TRMT6, RFC2, PSKH2, ACY3, ARAP1, COX4I1, ZC3H18, ABHD1, FAM217B, CCDC127, ALG1, KLHDC4, PRR5-ARHGAP8, MYH10, ZNF260, CLDN23,
ABCF1, CEP63, KRAS, NEMF, ARPC4-TTLL3, RHOT1, CAGE1, POLB, ATP6V1G2-DDX39B, ACP2, PLAGL2, SNX1, UAP1, NCMAP, CERS5, ATG13, ZNF721, AP1S1, CENPU, TCIM, ZDHHC3, HMGA2, CHAF1A, RUNX1, CCDC142,
RPL23, TSLIG3A, TRIB1, LSM2, METTL25B, TMEM165, RPS9, IBA57, MAPRE3, GNB1, BRIP1, TNFRSF10D, STX8, HEATR1, ZNF12, HTD2, AQP11, PRKD2, PPP2CA, STAU1, DNAI7, ACY1, PPP1R3F, NOLC1, CENPB,
TXNL4A, BAG1, TMEM87B, CSKMT, HPN, CHD6, HOXC6, L3MBTL1, BTF3L4, PRKAR1A, NDUFAB1, KRTAP3-1, SPATS2L, ASL, P2RX1, PCID2, CRKL, CTDSP2, HNRNPA2B1, VTI1B, AKAP7, ITGA3, MAP4K3, CEP170B, UCHL3,
NDUFB7, FAM161A, SART3, ARHGAP32, CDC25C, NKRF, CROT, TBC1D15, EZR, PARP3, RRAS, CRYGS, CERCAM, PRPF40A, FAABTP, PROZ, VSIR, TRAF6, PPM1D, PRKRA, ZCWPW1, MESP1, ESS2, FAT4, BLOC1S5-TXNDC5,
ZNF703, PPP2R5B, PKN3, TMEM41B, SACK1G, PDCL, LRP6, PGP, PMS1, ANO8, PLEKHH1, CSTF2T, ELP4, MED29, GLB1, EPS15, SPATS2, PKDCC, ZBED8L, PCM1, ANKRD16, PRKCSH, DLX2, IGSF23, SNX12,
PTBP3, RUFY3, PRDM15, DPP8, H2AC25, TOR4A, COA8, PTCH2, MED4, WIPF2, NR1D1, SART1, KRT19, USP54, SLC25A37, CREB3L2, BSND, PPFIBP2, CPSF2, FZD5, BOD1L1, DIXDC1, MICALL1, APOOL, SMIM26,
VMA12, NUP188, TRAV23DV6, PPP5D1P, CCDC68, HCFC1, VPS11, LCLAT1, HNRNPR, ARL5A, CNDP2, DUSP18, RPL27A, ME1, GPCPD1, ZNF329, RRBP1, TMEM150B, DDX55, MAZ, PRRG4, SNX15, NOL8, TOR3A, FBXL8,
SBNO1, CORO1B, AJUBA, SAMM50, RNF41, SMARCAL1, MAPK3, KIAA0319L, SGMS1, NUDCD1, SH3PXD2B, TBX2, HSD11B1L, PRRC2B, RPS11, ZNF14, TSPAN5, RHEB, SLC6A9, DDX59, UBQLN2, CC2D1A, PTPA, LATS1, MCF2L,
MAP2K2, SNAPC2, FRAS1, SMG9, PHTF1, KDELR3, EIF4B, R3HDM2, CHAMP1, RBM6, ZNF274, PITPNM3, EEF1B2, TSPO2, WEE1, MRPS12, SEC22A, APOC1, MED23, SDF2, INPPL1, TUFT1, CENPE, FGFR1OP2, WWC2,
TIMM29, ASNSD1, PRTG, IBTK, PWWP2A, EDEM1, RAD9B, GTSE1, GTF2A1, HDAC3, IQCH, ANKRD34A, ABCF3, ENY2, ETV6, PRDM10, NPTX1, PLEKHA3, HSCB, PPIL3, JPH2, CTDSPL, FBH1, POMT1, SLC24A1,
CNTD1, GOT1, POLR3E, C8A, NUDT15, ADORA2A, DMGDH, VAMP5, MED7, MPG, ZC3H10, MASP2, NCK1, LAMP1, ZZZ3, PIPOX, MPHOSPH6, TYW2, ZNF839, TMEM38A, AKR1D1, CALM3, ITPRIPL2, TUBGCP3, LRRC27,
SRSF1, TFB2M, SLC5A3, ZNF81, LMO4, BBS12, SMYD5, MCMBP, GPT, GLA, CTF1, FAHD1, KCNS2, UBE2N, SEC22B, ABI2, DCAF11, HEMK2, TSSK3, TMEM43, ADH5, SLC19A2, SF3B1, MAN2A1, ZNF438,
B3GNT4, CDIPT, RBBP8NL, CERK, EXOSC9, MAP2K7, ANKRD39, RBBP5, ZNF324, IFI35, CUTC, EPC1, ATP11A, ARPC5, ABCA13, PPIL1, DKK1, CHRND, CLDN1, GPR3, MED13, FSTL5, FAM168A, PCLO, KPNA2,
REV3L, MND1, HPS5, CFAP210, ZNF217, DMRTC2, SH2D6, BMAL1, C5orf47, IPPK, FJX1, FREM2, QSER1, SMARCA1, FAN1, GLUD1, ITIH1, WDR33, H3C1, C2CD5, PREB, TTC17, SF3A1, INO80B-WBP1, TMOD3,
C1orf174, MMP16, SH3BGRL, RAD51B, NT5DC3, FAM110C, ECSIT, PSPH, TRIM15, SGO1, MTERF1, NUDT18, SAFB2, CPB2, GOLPH3, NIPSNAP3B, MPI, HASPIN, ERMN, TENT4B, ABHD12, ZBTB37, KLHDC8B, EMP2, LAPTM4B,
CEP43, ZKSCAN2, CDCA8, FRG1, MTX2, TNFRSF10B, GNB1L, NMNAT1, TMCO6, CCDC59, GTF3C6, GALNT4, SLC43A1, C11orf68, UBE2J1, ODAD3, BTG2, TTLL12, SF3A2, MED1, PABPC1L, PIAS1, AHR, UCHL5, PTCD1,
FNDC8, TSEN15, PIGO, EID1, TBC1D22B, UXT, VMA22, MRPS35, MRPL47, ZNF689, SNX30, RELL1, ATXN2, TCTN1, AIP, RITA1, TMF1, RAD54L, SDC1, PACC1, ANKRD9, GOLGB1, RAB13, BFAR, CLPX,
APLP2, PLXNB1, DARS2, TCF3, SMG6, DAPK2, MVK, ZFPM1, AP2A1, MGRN1, THNSL1, OXSM, AKR7A2, ZMIZ1, FRAT2, CDK5RAP1, VEGFA, RAD18, UBE2V1, TBC1D24, PRKD3, MEX3A, ZNF514, SEH1L, SLC15A2,
RPL39, SYNJ1, CLK4, B3GALT6, ZSCAN12, HS1BP3, USP12, MYO18A, RNFT1, DNAJC28, NCBP2, UCP2, UBE2T, HPS3, MAK, CENATAC, MED17, CDK5R1, PRELID2, ALDH5A1, APC, EXOC5, SGSM2, AMDHD1, SNPH,
ARPC1B, ICE2, NANP, FAM204A, SEPTIN2, BMF, PSMA7, TREX1, SERTAD2, MPP3, GART, VCPIP1, WDR53, MRPS18C, ZNF433, SUMF1, TRIM41, LIPH, OGFOD3, NRSN2, PABPN1, PTPN1, COL20A1, ZCWPW2, KRTAP10-4,
HADHA, TIMM10, MGP, WDR12, ZNF579, PTMS, SETD5, LYN, CCAR1, PRXL2A, ZBED11, PHC3, PRSS12, POLR1C, RARS2, DECR1, DCAF15, WHAMM, TEX19, CYP4F3, SFTPA2, ATP13A1, RANGRF, REL, ZDHHC1,
LYAR, LSM5, OGFOD1, ACBD6, COQ4, SNX33, HMG20A, SPMIP4, PSMG2, FCHSD1, KATNB1, RRP15, VPS28, UPP1, TRIM37, PIP5K1C, IFNGR1, TTLL1, PSMD5, MED11, NUSAP1, LRRTM3, HMGCS1, FAM111A, S100PBP,
INTS5, C2orf81, LIPT1, SIRT2, GRK5, SNRPD3, SLC35D1, SAMTOR, IQCE, RBBP9, HCST, FOLR3, SKA2, ITGB4, ALLC, TUT7, FKBPL, ADRM1, CUEDC1, LRCH1, ZBTB18, BARHL1, RBM14, SERPIND1, GTF2H1,
RBM39, ITGA7, CD8A, ZNF780A, ARPC3, SZRD1, TNNC2, ZNF148, TCTN3, HAX1, SLC61A1, ZZEF1, SLC9A6, TMA7, VDAC3, ATL2, RPL37, ARHGAP12, PSTK, TAF11, SH3RF3, HYKK, ATP7B, NPR1, DPF2,
MON1B, MMP15, SLC25A12, POLD1, PNPLA6, PRELID1, KLHL11, ZNF354B, G6PC1, NRN1L, ARFGAP2, HERPUD1, ENO3, ACOT13, ZNF30, ARMH4, ERAP1, HEATR5B, KDF1, PLD6, DOK6, CLEC16A, CIC, TMEM106B, ALG14,
TBC1D10C, CDKN3, DNPEP, RBP5, MAD2L1BP, EIF5B, MDN1, ZC3H6, COTL1, MAP3K3, HSPA9, H2BC4, DCAF4, TNIP1, B9D2, IL13RA1, UQCR11, WSB1, TATDN3, POT1, EIF2AK2, USP48, ACP6, ZNF367, OBSL1,
PLPP6, ZMYM2, MEF2B, ZBTB41, NCR2, HELZ, CTCF, SPRYD3, ZNF526, PDCD5, SERPINF2, TXN, SYAP1, TMX2, CASP7, RHOF, RIT1, SPTBN1, SIX5, RMND5B, PRR15L, EFNA1, RBM25, HBP1, C18orf32,
ZNF213, SFXN3, CNPPD1, GAB2, FBXL13, SPC24, ADK, MIS18A, PPIL4, PDZD8, RANBP3, PHF20L1, TMEM120B, CD164, INO80B, MAML3, MRPS15, RESF1, PTRHD1, ELOC, ADSS1, DNAH2, ATXN1, MADCAM1, FCHSD2,
SEC14L1, POLRMT, ZNF408, POU4F1, OR5B12, EXPH5, B4GALT3, MZF1, TUT4, ATP2A2, GBE1, ELAPOR1, LRMDA, TSC22D2, B3GAT3, CAPS2, RHOB, IDS, BNIP2, MRPS31, NVL, ARL6IP1, CENPM, IFT20, SRM,
TIA1, NELFA, RRM2, TMEM263, UBE3C, RBM5, CBX1, DNAJC5, FBXO31, MRPL28, NSG2, ENTPD7, STUB1, DNAAF3, CCNT1, TGM2, OS9, SMC2, ATP5PD, CYP3A43, ZNF345, TMBIM1, LOC402624, LRRC58, FOXN2,
CYP20A1, PSMA5, FANCE, MEIS1, ERH, CPPED1, KCTD3, COPS7B, MTFP1, B4GALT7, SLC33A1, TERF2IP, FBXO7, DSE, COP1, KLHL20, ZCCHC4, SETD3, ITPKC, CCNF, DDIT4, GSPT1, H2BC26, ZBTB17, ZNF195,
ATP5ME, MRE11, DEPDC1, BLOC1S3, SLC25A35, KLHL23, COX20, AMD1, PML, ZNF516, BRD10, TNFRSF21, DDX19B, NUP98, ALDH6A1, ST3GAL1, PDCD2L, MOB1B, ARFRP1, GLYR1, CHML, SDF2L1, SP8, PPIF, ZC3H3,
TOMM20, ERICH6, CFAP43, TBC1D8, NBPF1, UQCRH, VIPAS39, G6PC3, MAP3K5, TLN2, NUS1, SLC9A8, FABP1, ANKRD28, TRIM47, CCDC85C, PTPN21, RPGR, SLC25A38, GRHL1, SPRING, CIB2, PIKFYVE, GCNT3, TAOK2,
IVD, CHTF8, KCTD6, COA3, FOXD3, KPNA3, PTPDC1, SMARCD2, SENP5, PFDN2, GOSR1, STX10, PKD1L2, ECT2, CFAP418, UQCRC2, LMNA, FANCI, BLZF1, SAXO6, RNF139, RAB40C, GTF3C5, PNPLA3, CACNA1G,
RAMAC, IFFO1, ZNF783, TARS2, SUPT16H, VPS13C, ZNF230, SMARCD1, PLPP1, THOC1, MRPL10, RBM19, NUP54, RAD21L1, LETM1, ERMP1, PGF, RNF6, UBC, CCNI, SLC22A17, AGR2, RPL17-C18orf32, CD40, PRAC1,
NELFE, ZNF71, POGLUT1, HOXB7, SLTM, DDX39A, MAN2C1, PSMD13, CYP27A1, RBM17, EFNA2, HGFAC, SLC35E3, PANK2, UIMC1, TRIM65, CYP4V2, SCNN1G, GPR108, ZBED4, FAM161B, ZFYVE26, ZIC3, C22orf46P, CDCA7,
MBTPS2, VASP, LRRK1, S100A10, BECN1, RDH13, SLC25A22, TERT, SCAMP3, ZNF7, CHMP1A, ATG16L2, AASDH, ZC3H12C, HMG20B, RTF2, CDC34, NETO2, ZNF317, TXNIP, SNX17, SEPHS2, SPATA2L, RPA2, ZNF33B,
GPR137C, TNFAIP3, PCBP2, CTSA, GPATCH4, ELAPOR2, AP3B1, FAXDC2, PEDS1, GTF2B, TRMT11, COX11, MYD88, LUC7L3, TK1, COL4A2, ATP13A4, INPP4B, CSF3, RAB11FIP1, ZC3H12A, ABHD11, LRP10, DSCR8, NOCT,
SPG11, GDPD5, PRELID3A, RBL1, TENT5C, DDX47, TEPSIN, RHOC, SRSF11, STN1, RNF167, USP27X, ACO2, C19orf47, USP18, BLOC1S5, APOO, MANBAL, MLKL, ZNF19, THEM4, ETF1, TPGS1, ACACB, SELENBP1,
ZBTB40, ADRA2C, ZNF555, ITGAL, NAGPA, ZHX3, ZNF713, ZNF699, DEF6, WDR3, SMIM29, ANKRD13C-DT, BCL7C, RNF115, MRPL18, ZNF644, IER3, TLDC2, FCSK, SNRPA1, MCOLN1, BCL2, YBX1, CTTNBP2NL, MTCH2,
NPFF, SRSF6, STARD7, RBFOX2, MOSPD3, FDX2, GORASP2, PANK3, CCDC66, INKA1, SMIM14, GCH1, HIRA, MTX1, POLR1A, E2F1, ACTL10, ZNF865, MRTO4, CD72, PLXNB3, ST13, ENDOV, KLHDC9, ARGLU1,
THAP8, PPP1R3D, ALDH9A1, MAFA, RFXANK, RPL35, MIOS, CNOT6L, EFTUD2, ESPL1, PLAAT3, NOM1, RSBN1, APBA1, POFUT1, KIF15, LETMD1, BABAM1, MNT, HDDC2, SPEF1, SRRM5, POLR3GL, TEX2, TRAPPC2B,
TMEM80, GEMIN5, PRKAR2A, PIGG, TMEM120A, FOXD1, UBE2D3, SELENOW, TIMP3, RPS24, COX14, HAVCR2, ZCCHC7, DDX54, PPT2, MOCOS, DIP2A, SLC60A2, HSPB1, TMEM169, SLC31A1, MEF2D, POP7, MOB3A, ALKBH7,
IGFBP2, HACE1, SAAL1, FEM1B, TSN, ABITRAM, RCBTB1, DCAF17, ELL, POC1B-GALNT4, TTC32, TGIF2, TMEM181, NSMCE4A, ANXA4, ING1, RPL17, CBX4, TCHHL1, EGR1, C1QL4, SERPINA11, YAE1, SNX10, DERL1,
CASKIN2, PHACTR3, SPPL3, CIRBP, STAG1, SNX29, IL6, CD7, SH2B1, PLEKHM1, XRCC6, RPL38, ITGB1BP1, MCM4, GNPTAB, AGTRAP, GABARAPL1, ATP8A1, CAMK2D, FITM1, INSM2, BIK, HACL1, ZDHHC6, PDIK1L,
PLBD1, UROS, ACP1, RUNDC1, CS, KDM4B, CDK5R2, VNN3P, TMC1, ZGPAT, NDUFB9, REXO2, TTC27, CCND3, BAX, RPP40, SLC31A2, CDKN2C, FBXO11, MARCHF10, EMC2, RBX1, KDM1B, TAF13, FZR1,
VEZF1, PSMC3IP, BFSP1, SPAG16, CENPBD1P, GHDC, TBC1D14, NUP210, VEZT, ZNF214, TRAPPC9, AP5Z1, CNOT2, RBSN, CHCT1, NAXE, TMEM167B, VILL, PLEKHG6, PDE7A, PSMD4, LSM4, CBX2, YWHAQ, FHIP1B,
RNF144A, SNX18, USP43, PPP1R21, DGKQ, UBXN2A, LRRC75A, NSMCE1, HOOK3, TSR2, PAXBP1, SAT1, MAPK1IP1L, RARA, USP34, MBD3, EFNA4, FSTL3, RWDD4, MSH2, CUX1, GATAD2A, TMEM65, TOB1, NR2F2,
ASDURF, VTA1, SCAI, MISFA, PPP6R1, KHDC4, PHLDA2, RBIS, FOXP4, WDR81, BLTP2, DET1, CDHR2, ZDHHC12, GIPC2, ZSWIM6, NCAM2, XYLT1, THSD8, SLC39A3, AHCYL1, NFATC3, UTS2B, AP1M1, KARS1,
VARS2, TEDC1, LRRC37A3, SYDE2, FAM89B, KRTAP5-5, AIFM1, LRCH3, GTF3C2, ODAD4, GATA3, C6orf47, LGALS8, BRD9, ATP6V0D1, RAB2B, SFTPA1, TMEM70, SLC25A33, ZNF384, MORN4, ACTN3, ADGRE3, CEP131, ABCB8,
TMEM18, TCF25, IPO13, IQCN, TSLIG1, YPEL2, STK10, STRBP, TAF5L, SLC25A39, NOC4L, AFF4, DCTN1, VPS37C, KDM1A, ARL4D, RBM4, ERLIN2, ARNT, ANPEP, DMAP1, PLEC, NFE2L2, BMP2, FLT4,
HSDL2, FBXO38, NOP10, NIT2, PMVK, ATP8B2, CSTF1, CEBPA, CATIP, TACO1, HJURP, LEO1, ITFG2, NINJ2, ZNF10, RNF151, MFF, IFI30, BLM, UACA, GDF9, MRPL40, SERP1, GUCD1, FNIP2,
TNFSF9, HDAC5, ATP5F1D, SERTAD3, LIMA1, SUMO1, B4GALT5, DNAAF1, NUFIP1, NKAPD1, SMAD7, MDP1, PIGL, PACSIN3, EXOC6B, COQ10B, PPARA, EMC9, HDDC3, IRF2BP2, MAP2K1, INTS9, CASP9, COG4, CRABP2,
EIF4H, CLK3, PARN, SREK1, COPS3, TPRN, ISG20, ZNF646, AKAP1, USP28, FAM81A, SFT2D1, PCSK7, ABTB3, CENPN, SRMS, IDH1, TRUB1, TIMM9, GGNBP2, TMX4, WDR45, CSGALNACT2, HSPB6, ZNF300,
OTULIN, MTHFSD, DDX46, HSD17B2, NDC80, PINK1, EXOC3, TLCD1, SEC16A, PRRT2, PLEKHA7, ANKHD1-EIF4EBP3, ERC1, ENOX2, ANKRD13D, AZI2, PWP1, FUS, RAB22A, HECTD4, EIF2B2, IGHMBP2, SYCE3, NOD1, NDUFAF1,
CLIC4, MAT1A, SRGAP1, AP3S2, CARS2, GOLGA2, ZNF670, ZNF554, C17orf75, CDKL3, PRRG2, FIBP, NDRG3, ANKIB1, TUBA4A, ZIC1, NR6A1, RAD51C, DOP1A, SPCS3, CDC42SE1, WDR45B, SLC13A5, STX5, HLF,
NFU1, D2HGDH, POLR2A, TYMP, MTG2, INO80C, SAA4, CDH1, NOG, GSTCD, MAP4, PHGDH, ENO2, CCDC82, RANGAP1, C19orf12, DPH1, ALDH3B2, SLC2A8, IFRD1, DNAJB2, ING4, ATG4B, EVL, CHMP2A,
NOL10, HIBADH, EPB41L2, TSNAX-DISC1, SPATA1, NOSIP, LIN7A, ICAM5, LRRC69, RPS18, RABAC1, KIAA0513, SAR1A, INTS13, PNO1, HTT, NARS1, SSNA1, DSTN, RRP7A, ALG2, USP36, MRPL49, BOLA3, GRAMD4,
TTI1, MYPOP, HSPE1-MOB4, TRIAP1, HOXA4, MRFAP1L1, DNAJC25-GNG10, SNRNP35, FBXO36, HNRNPH2, SETD2, PGLS, UPP2, CANX, RNF225, MITD1, SIN3A, LTB4R2, C1orf232, MIB1, UBXN4, HIGD2A, TGIF2-RAB5IF, DGCR8, AKIRIN2,
SPPL2A, SLC2A6, WIPI1, UXS1, CRLF3, ALDH18A1, PSMC3, IGLV2-33, NFIL3, TPX2, ZFAND6, COPS7A, TMEM231, ECE1, FBXW7, MYO5C, PLEKHA5, ZNF672, FBXW5, SNRNP48, ESRP2, RTEL1-TNFRSF6B, ITIH2, CHRAC1, AP2S1,
GARRE1, AMT, ZKSCAN1, CTH, ZXDC, NEK8, GLIS2, DBI, DEPP1, COG7, MFN1, LEPR, RB1, MINDY3, OAZ1, ZC3H8, MAF1, CPEB3, POLR2G, C11orf71, ARMC6, ISY1, TBC1D9, PALB2, TRAV25,
MRPL14, PTMA, SRP19, RECQL5, SAMD9L, GPR157, ADH1A, CACTIN, CAMSAP2, METTL22, SPN, DORIP1, SPSB2, ALG8, FRAT1, C19orf38, TMEM232, PTGES3L, SDC4, VPS50, FUBP1, SLC66A1, BCAS4, CEP95, GALE,
RALB, ADGRB3, FBXO42, TSHZ2, CDK19, DAPK3, LGALSL, SLC11A2, ZFP90, NME7, LGR5, INF2, A1BG, TMED4, ZNF98, KRT9, CNBP, KRIT1, PCNA, PARPBP, LHPP, PTEN, CREB3L3, BCAM, ZNF700,
MARK4, SAV1, GPRIN2, FRA10AC1, NID1, SLC25A13, CCDC83, CCT6B, FOXRED1, MEAF6, ACTG2, RCOR2, ZNF652, UBE4A, FOXL1, PARD6B, XRCC4, CCDC134, PLEKHA6, TIMM44, CDC37L1, CNOT6, SERPINF1, JUP, BRD8,
GSTM4, ZSWIM8, NPIPB2, TRIP10, NIP7, SSBP1, CCDC174, CDHR3, ZNF594, CRADD, FAAH, PLSCR2, TMSB10, ANKRD12, PPP2R5D, TLE4, MED16, CCDC3, PGAM5, ASAH2B, NCAPH, TRIM67, BOD1, PTPRE, YAF2,
UROD, ZNF318, F3, ATP6V1C1, PLCG2, CES2, AGMAT, EXTL3, PCCB, CSNK2A1, REXO4, ACOX1, GLDC, TOP3A, TUBGCP5, RGS19, NANOS3, H1-0, ZNF77, MAPKBP1, TNFRSF12A, GAA, POLR1G, ZNF709, HYAL3,
GTF2H4, NICOL1, CRLF2, EGR2, TTC16, SAMD10, UGGT1, TRBV14, RPL12, SKA3, ZNF202, CBX8, TFAP4, LTV1, ANGPTL4, HSBP1L1, BST2, TAB1, ZNF561, ELK4, NR2F1, CCHCR1, BMP2K, SAP18, DHX40,
PLK3, MOGAT1, RGS12, MEX3D, NUDT16L1, TMUB2, SLC25A1, SUGT1, EHD4, GAPDH, MELTF, USP40, ARMC5, MACO1, EME1, SNRNP200, ARL15, INPP5K, PAQR9, GNAT2, SNX13, TEX22, BORCS7, C2orf76, WDR4,
PMS2, SMIM12, SDK1, MTRF1L, CCDC126, POLK, FAM32A, RAD51AP1, QTRT1, ANKDD1A, DAGLA, DNAJB9, RELL2, DRC10, NUDT4B, TSTD2, APOLD1, PSMB6, CAPRIN2, MRPL13, HYOU1, DUSP5, ASB6, LGALS1, INCA1,
ATP5MF-PTCD1, NHP2, RELT, AVPI1, CEP19, MAD2L2, SPEN, ADAT2, DNMT3A, SAMD4A, DHX9, ENTPD2, EYA3, NFKBIL1, SMCR8, SDHD, ZNF117, JMJD6, CEBPE, GPN3, RTL10, GAS2L3, C11orf24, SPRY1, PHKG1,
ZBTB14, VWA5A, XTBD1, TOGARAM2, TCIRG1, KIF6, ERCC3, SURF1, RPL9, TTPAL, RNF8, YPEL5, POLD4, COMP, WDR11, TOR1B, FAM117A, LMAN2L, PVALEF, PCMTD1, EXO1, TRIM63, MYO6, NME3, LRP12,
HERC1, SETD6, COL17A1, NUDT8, HYCC2, SENP7, BTBD7, PEX3, PPP2R5E, E2F3, ACAA1, CCNT2
